# GDP biosynthetic process

Organism: Dictyostelium discoideum
Source: Gene Ontology annotations
Aspect: biological process
Evidence codes: IBA biological aspect of ancestor

The chemical reactions and pathways resulting in the formation of GDP, guanosine 5'-diphosphate.

Genes annotated directly (1):
- gmkA (guanylate kinase): involved in, IBA

Identifier: GO:0046711
Synonyms: GDP anabolism; GDP biosynthesis; GDP formation; GDP synthesis
Parent terms: is a purine ribonucleotide biosynthetic process; is a purine ribonucleoside diphosphate biosynthetic process; is a GDP metabolic process
